external segment of globus pallidus
Homo sapiens, Harmonizome dataset Allen Brain Atlas Prenatal Human Brain Tissue Gene Expression Profiles

Set type: tissue
Association: gene-tissue associations by differential expression of gene across tissues
Measurement: gene expression by microarray

High expression (793):
ANKRD18A, GUCY2C, FAM95C, CLVS2, NMU, PTTG3P, PTTG2, GABRA1, NHS, INSYN2A, PTTG1, PPARGC1A, FGF10, RCBTB1, CIT, GOLT1A, SMIM24, AMDHD1, CYCS, TRAF1, DLAT, ETV1, CMC2, UNQ6494, F2RL2,
LHX8, ATXN3, LHX6, BRINP1, NUDT17, FAM162A, CISD1, WFDC2, BCL2L11, MECR, PRMT2IP, HS2ST1, RTL4, ATP5MC1P5, TRIM49, CDH8, LRRC36, CLEC4G, GALR1, DEXI, TRPT1, FCN3, COX5A, LMBR1, ODAD3,
C6orf136, TMTC1, TRIM51G, GSTM1, CGA, PRADC1, WFDC1, GABRG1, DCBLD1, OSBPL7, RGCC, ADARB2, GABRB2, CHST4, USP27X-DT, LHFPL3, ZNF672, TTC21B, MSH3, CBLL2, CLEC2L, TRIM49B, SLC36A4, LOC100128922, SLC18B1,
GK, ARHGAP18, SFTA3, LYPD1, KLK13, PLEKHA5, PLEKHA4, NLGN4Y, MBIP, ACBD5, PRCD, XIRP1, KRT25, MAPDA, GLYATL1P4, SPMIP5, TUBA4A, UQCRFS1, HABP2, CSMD3, NLGN4X, BAMBI, N4BP3, MCRIP2, GSTT1,
GAL3ST1, GPC5, OR11A1, CADM2, ANO5, TRIM51EP, AIPL1, ACO2, GSTM4, GALNTL6, STRIP2, ZBP1, ADAMDEC1, MYSM1, ULK4P3, NPAS3, CEND1, MCHR1, TMEM72, FLJ20518, ABHD11, TSPAN32, MRTFB, ACKR4, CCDC85A,
RGS7, SFMBT2, PTGFRN, RANGRF, CHRNB4, HS6ST3, IL15, HOXD9, MRPS9, GABBR1, STAT4, TNC, HIGD2A, FLJ13224, ZNF576, AKAP19, CAPRIN2, FADS6, ZNF648, CYP26B1, FAM222A, CISD3, USP54, CHCHD10, RREB1,
ACYP2, BPIFA3, PRKCH, KCNAB2, PAPPA, LOC441052, MSRB2, NKX6-2, CIB2, RASSF4, HAR1A, CATSPER2P1, LGALS16, MOGAT2, MRPL12, FHIT, KRT76, NEU3, SAG, ZAN, ALDH5A1, BIRC3, IRAG1-AS1, MITF, OXR1,
MPC1, ATP5F1EP2, LOC100288798, NDUFA8, SLC7A10, DCAF8L2, ESM1, CORO6, RESP18, GOT1, GAB4, CDSN, HAPLN4, LMO1, TSACC, GALNT13, IDO1, CFHR1, DNAAF4, MKX, NKX6-1, ANKDD1A, ACSL6, MFGE8, HAO1,
ERICH2, GAFA1, HEPACAM, SYNJ1, NLRP5, GGT3P, CFL2, CPT1B, SMIM3, ZNF496, HTR1B, WDR37, RGS4, VWC2L, TEKT4P2, NAT8B, BRD3OS, TP73, KCNE5, RRH, ZNF436-AS1, SOX6, CASKIN2, GNG7, WFDC10B,
LGALS13, SLC2A13, CYP2S1, DCLK2, HCST, PYY2, DOK2, ZBTB26, CCDC110, FXN, KIAA1143, PRR5, KRT27, CYP4A11, MED12L, CDK5R2, TUBA3C, CORIN, POMGNT2, BAAT, GLYATL1P2, HHIP-AS1, GCKR, SLC6A9, CCPG1,
NIPAL1, RASGRP3, JADE3, INPP5J, PFKFB2, FPR3, GRIN2A, FAM47B, GNG3, PCTP, SOFU1, MB, GLYATL1, BDKRB2, ATP5PDP3, MMD2, SNRNP25, POU2AF3, OTUD5, BAIAP2L1, PLA2G15, MNMIP1, MKKS, TSLP, WFDC3,
KCNC1, DCTN1-AS1, TBX5, PSTK, HYCC2, NOS3, CAPZA2, TLE2, RXRG, ZNF876P, ZNF324B, TRIM69, TLDC2, LYNX1, PGAM1P5, DHRS11, CDH12, NLK, NCMAP, GPR132, C3orf18, OLFM2, TRPC3, HRH1, TEX56P,
FGF21, ATP5MC1, TNXB, CYB5R3, PKIB, LUZP1, TFEB, ANKRD29, FGF7P3, PLA2G5, DBX2, ADM5, RTN3, SOX14, MUC6, PCK1, CFAP68, ENSA, RAB5IF, SRA1, LOC400553, OTC, SPOCK3, LHPP, TUBA4B,
ELOVL7, ESRRG, CRPPA, DEFB118, USP45, TRMU, ZFYVE21, B3GALT2, ST3GAL5, TMEM175, KDM5D, ARMCX3, MAPKAPK5-AS1, PSMD12, TUBA8, FAM169A, PGAM1, DCST1, PRB4, RASSF7, STN1, TMEM191B, FAM9B, FGF7P6, GCHFR,
TAS2R8, MCF2L-AS1, MYG1, LAGE3P1, KRT10, COX7B, SPATA18, BTBD8, C1orf116, VAMP1, MUC3A, STXBP6, LOC442293, LOC100128164, PNPT1, PATJ, DHRS4-AS1, CSDC2, GPR84, PTCH1, GPR155, TRIM48, BCL6, ACOT13, BAIAP2L2,
HOXB6, HNF1A-AS1, PRR22, COX7A2, CD8B, DUX4L15, PPIAL4A, IL17RB, PIP4P2, C6orf132, GOLGA6C, LRRC15, TNNI3, HHIP, FGF7, CCIN, LGR6, TIMM21, OR14C36, IGLL1, MSMB, GPX4, LPCAT2, ZNF707, PRSS50,
MUC1, GCSH, AGPAT3, DIO3OS, CCDC160, ABCA8, LOC729164, TMEM38A, GLIS2, AGMAT, ANXA3, IMPG1, RASSF5, SLC13A5, PTPRH, ANKRD36BP1, PPIC, TBXT, AIRE, VSIR, CELA2A, FLJ45248, CNGB3, DACT3, OR1N1,
UGP2, TIMM17A, HSPB8, EPS8L2, GALNT1, LCE1C, CHIA, SDCBP2, SLC67A1, AMN, GBX2, MDH1, GNRHR, UNC5B-AS1, VEGFB, RELL2, ISM2, ZNF575, CDKN2A, C1QTNF8, TMEM191C, ZNF521, OLIG2, SIKE1, MYOZ3,
NKX2-2, HEATR4, CIMIP7, NRXN3, TFB1M, MBP, ATP5MC3, DARS2, CACNA1A, TPI1, SLC25A19, DNAH1, OR6B3, IGF1, PNKD, ENGASE, OR5AP2, FABP6, ZNG1A, PCDH17, NDFIP1, SOD2, NDUFB2, ASPDH, WASH3P,
LINC01278, YJEFN3, ACVR1C, SLC25A40, HLA-DRB1, SDHC, ZMYND10, MEDAG, LOC100130264, GLDN, ZBTB1, MSGN1, STK26, SHD, MTLN, FITM1, TMEM91, CSF3R, CREB3L1, APOL1, CHRNG, STEAP2, HES7, STARD7, CRIP3,
DLD, COX8A, ULBP1, TTC39A, GJA8, REXO1, CLCN5, SPATS2L, KRTAP2-1, TLE6, RHOF, PIP, NDUFS8, LINC00319, KAT2B, RAP1GAP, KRT15, OPCML, NDUFAF4, RWDD4, KCNJ16, LGI2, TARP, CD4, PIGL,
SMCO4, HDDC2, SPMIP4, OR2T6, SLC25A27, WDR38, EREG, UBL3, ISOC2, NDUFA12, SERINC4, WFDC11, HSBP1L1, AOC1, AVPR2, LRRTM4, RHOXF2B, ATP5PB, ZNG1F, NKX2-8, PCP4L1, VCY, NXNL1, TMEM151A, GASK1A,
RHAG, SERTAD4-AS1, ADAMTS5, NPBWR2, NABP2, LOC400943, RB1, LINC00886, CUEDC1, HLA-DRB4, PADI4, URAD, ACBD4, TP53INP2, ALK, TIMP4, MYOG, TAPBP, NPPB, PAX7, OR2T12, ZBTB9, SYTL2, SEC14L3, FHIP2B,
ANXA2R, SECTM1, MGAT5, RTL1, TAFA5, TAS2R50, TRIM29, PGM1, CSN1S2AP, PRR29, COMMD5, PDHX, RHBDL1, COPS8, IL21R, UBD, ATP5MF, RBKS, LRRIQ4, MINDY2, CD79A, HTR3C, LCAT, SLC4A9, GLUD2,
SNPH, MTARC2, TNNT1, TSPAN12, RSPH14, HLA-DRB3, CDIPTOSP, RFPL1S, DZIP1, RFX4, ATXN1L, PSME3, FNDC5, TMEM191A, TF, KATNAL2, NDUFS4, RTN4RL1, INAFM1, PROP1, HS6ST2, HMGCS2, RGMB, LOC100128239, PRSS36,
MYL3, PLA2G12B, PSMB10, PIP5KL1, KCNIP1, SCN1A, CDHR1, SPATA19, LOC100129455, KCNE2, GPR3, GCH1, POLM, ZNF613, FKBP11, GABRG2, REXO2, BRS3, ZBTB20-AS1, VAMP2, LRRC41, PKLR, PYCR2, TRPM2, NTN1,
SLC25A15, NRXN2, MRPL34, LARP1B, ATP13A5, TSPAN10, ALX3, SLAMF6, OTUD6A, ZNF25, MICOS10, CALCB, VGF, LDHD, ATP8B2, TEDAR, TJP1, CYP11B1, TSLIG1, TPI1P2, APLN, FBXL19, LOC401480, SLC32A1, TMEM151B,
NUDT12, LOC339059, RAPGEF3, ZNF473CR, SYT10, KTN1, PLXNB3, CHRNA4, ADGRA1, STARD7-AS1, TMEM50B, DNAJC4, COL6A3, PFKP, KRTAP19-8, FLJ32790, LCE1D, LOC100129935, COX5B, DDX11L5, MRPS25, LINC00470, NRN1L, LVRN, MSMP,
PKP4, NDUFS1, PLAC4, CHDH, IDH3A, APOB, RPS6KA6, GDPD4, MAP9, CRYBB2, POLR1HASP, RCHY1, IDUA, MRPL2, MGC15885, NFAM1, AMPD3, F11, KCNMB1, SIAE, SNX21, LARS2, PGK1, NGF, CAPN12,
NDRG4, ARSG, LGR5, ATF7IP2, RSPH4A, DCST2, C2orf72, LOC645769, PTMS, FGF16, FSTL5, KATNB1, OR10A5, LMOD1, STRN4, METTL21A, HPDL, CATSPERZ, MLF1, LOC100130100, KCNV2, IYD, COMMD9, SEMA6D, ARC,
PRL, MCC, MREG, FAM170A, WFS1, GABRA2, RHBDL2, DUSP8P1, IGSF9B, COXFA4, ARHGAP24, NACC2, SLC12A4, SUCLG1, DRD2, TICAM1, COX7C, ZNF471, PTPRE, DESI1, SCGB3A1, SYT17, TMSB4XP8, DPP10, LOC284648,
BRMS1L, CFTR, RINL, NDUFA3, UQCRC2, C8orf74, POFUT1, ASPG, NPHS2, APOA5, OSTM1, CPLX1, CYRIB, ARHGAP42, MTFP1, MRPS12, TDH, PMP2

Low expression (707):
TLE1, RDH5, SIMC1, COQ8A, CAB39L, SRRM2, FOCAD, PCDHB16, MLLT3, TRMT112, RBM24, SART3, C1orf35, RMND5A, KCTD15, PRR16, LRRC37BP1, ZNF143, LOC285074, FUBP1, PTPRO, TKFC, TRANK1, PLGLB1, ATG2B,
PDCD2, DIS3L2, TRMT112P6, VPS37C, LOC150776, POLR3C, LIPG, GID4, DNAJC14, FBXL20, ECHDC3, ALG1L1P, DET1, ACTA1, SSTR2, CRACD, TRAM2, ZSCAN16, PDCD11, MRPS17, PKNOX1, CREB3L4, RASL11B, ST3GAL6, JPT2,
TENT4A, FOXO3, UBE2QL1, THG1L, CNOT4, NEUROD1, PUM1, KAT6B, CSKMT, SFI1, SCAND2P, LOC100133150, CTDSP2, ITPR1, IFT172, DCUN1D3, TEX10, TTC39C, EIF4B, TRMT44, BLVRA, NUP43, TSPAN5, EMX2, ANKZF1,
OGA, LINC00294, ATG9A, PGBD3, AXIN2, ZNF134, LINC01000, INPP5B, HERC4, USP7, SMG6, COLQ, ADGRG2, ZNF224, SERBP1, STK31, ZNF512, SMC1A, CBS, XRCC1, COX15, GON4L, NOP53, CCT3, TUG1,
EBLN2, GCC1, RAD51C, RCC2, CCDC171, SFMBT1, CUTALP, DHX38, SRF, C5orf24, NONO, AKIRIN2, LOC728739, ACACA, THUMPD2, SLU7, SYF2, SPECC1L, GDI2, LOC440311, TTLL5, ANKFY1, USP19, NMRK2, UHRF2,
MBTPS1, APAF1, GOLGB1, NUCLEOLIN, TPM1, EEF2, ZNF281, CAMSAP1, BAZ2A, MAP3K3, RBL2, KLF13, NFKBIL1, NR2F1-AS1, ZDHHC5, UNC5C, RFX3, SSH2, ASB13, TAPT1, PSMB1, FTO, PTMA, NCAM1-AS1, C21orf91,
SSR1, TSPAN18, STUM, REC8, DDX19B, RMC1, BHLHE22, PTER, PPFIA1, RBMX2, PRR5-ARHGAP8, GRHL2, UBALD2, PRPF8, NIPBL, SERPING1, SIRAL2, TPBG, CXCR4, LOXL3, MXD1, TOX3, FLJ40712, ATOH7, CRIM1,
SNRPD1, ANAPC1P1, RNF149, C1orf115, CSNK2A1, EMX2OS, STBD1, ERCC6, METTL13, NARF, CEP250, VCF1, PHACTR1, CCT7, NPR2, COXFA4L3, LOC283701, EIF1AD, ATAD2B, SOX5, DDOST, TMEM101, IFFO1, TRIM11, BRD1,
VIRMA, ZSCAN2, NOP14-AS1, LOC100288911, PCNX1, ATG13, TBCCD1, GID8, TPD52L2, RICTOR, FRG1, COG4, COLGALT1, KCNQ1OT1, RNF113A, RPS6KA5, NHP2, CCDC28A, LOC202181, ILKAP, PRPF6, MTG1, RANBP2, GNB4, ANKLE2,
TADA2A, DDB1, ATL3, FRMD4A, BPTF, QARS, BRINP2, UTP20, ZSWIM1, HNRNPR, ADAR, INSIG1, CDC5L, FOXK1, UBXN1, USP9X, ALYREF, CD151, SUPV3L1, PDE6H, MGC27382, FGF13, ZSCAN9, UBTF, ARL17B,
RPL17, DPYD, RC3H2, LINC00260, ZNF398, HERPUD1, WIF1, DACT1, U2SURP, ZNF417, TSG101, POLH, EPHA3, MBD1, MAU2, FXR1, INSM1, VCPKMT, PLEKHO1, H2BW2, SP9, REXO4, HNRNPC, RPL17P50, PPP6R2,
PSMG2, RABGAP1, GTF3C4, SLC12A6, SUN1, GPALPP1, CHPF2, SVIL, SPG7, LINC00471, ELP1, FBXO21, PARG, ALG8, MYCL, ZNF500, UIMC1, PAF1, ZCCHC3, CSTF1, TTC9C, RMDN2, SLC39A11, SATB1, NEUROD2,
ST3GAL1, AAAS, RNF150, CNPY2, ACVR2B, RAP2B, CRTC3, HCFC1, YIF1B, ACAT2, SLC38A9, EXOSC6, ZNF598, TMPRSS2, CDKAL1, MAP3K12, UBE3B, NLRP12, LOC727799, LUC7L2, IGSF9, STRN, NOP14, CLN3, FOXJ2,
PIEZO2, IL17RD, RBBP6, CRAMP1, ZNF234, MRPL24, LINC01560, MIDEAS, ENOX2, PLEKHG4B, EXOC4, USP42, IMPDH2, ACTL10, NDRG1, SET, ALAD, CFDP1, DNAAF10, SENP5, LOC729915, ZMAT2, LAPTM4A, FADS1, ATIC,
MLIP, HUWE1, NTF3, CENPBD1P, HNRNPAB, RNFT2, ZDHHC12, MPHOSPH8, SEMA4C, TP53RK, LOC441454, COPZ1, ELP2, UBE2G1, NOSIP, TENM4, YPEL2, AGPAT4-IT1, EI24, PHF20, DRC5, SETD1B, MAML1, KCNH8, PAFAH1B3,
AP3M1, NUDT2, CIC, PCDHB18P, QRICH1, APEX1, CSNK2A2, UBE2I, LTA4H, FBXO32, MRPL45, DEK, ANKRD16, DHCR24, VPS13B, EFTUD2, ANP32A-IT1, TNN, IK, SMPD4, CCDC71, KLHDC3, SREK1IP1, WRAP53, RPP30,
NSUN6, ZNF74, ING1, ZNF792, PDE7A, SCARNA17, DNMT3B, ANAPC5, NFAT5, HSPA1L, HGF, ZNF71, ZNF497, RFFL, EDA, ORMDL1, AUP1, RAI2, FAP, FBXW11, LOC100129616, RIOX1, ZKSCAN7, GCN1, KLHDC2,
HNRNPL, CTBP1-DT, TAOK1, DCAF16, GCNT1, ZSWIM4, AP1G1, HELZ, NOX1, EXOSC5, RPL18, ALPK1, PCDH9, DOK5, NEUROD6, PBX1, NASP, DHX9, IPO7, GALE, SPMIP3, TMED4, SLC8A1, M6PR, BAZ1B,
YIPF3, TMEM237, CDC42EP4, NRN1, PDCD7, NUCKS1, PPP1R10, VPS26A, FOXN3, CTDNEP1, U2AF1, ZNF511, ANKRD11, POM121L9P, NELFE, RPL3, WDFY3, ZCCHC14, FXYD6, KCTD5, TSTD2, MARCHF6, ZNF562, OGDH, EGFEM1P,
SMURF2, ING4, RNF5, KCTD10, ZNF331, LSM14B, GABRD, ASXL3, S100P, TMEM59, NEDD4L, GRHL3, CCDC71L, COPS7A, C19orf44, OTUD4, EPB41L4A-AS1, ANK2, PARP1, ZNF407-AS1, ATP9B, OCLN, IPO5, FMNL3, DGCR8,
EXT1, POLE3, RGPD4, EFNB1, TSHZ3, LCE2C, BCL9L, ID4, BORCS6, USP47, KLF3-AS1, RTL6, SUPT6H, CYTH2, USP13, BRF2, TRPV1, ZBTB8A, GSTP1, TRMT10B, TUBB, CUEDC2, PCID2, WDR13, TALDO1,
WDR35, PTPA, RER1, ZFPM2, SLC39A1, NUP153, ERCC3, NOL7, INTS4, ZNF45, CICP26, TUBGCP3, ROR1, DDX50, CICP22, RALGAPA1, RNF144A, UBN1, POTEF, PABPN1, YPEL1, RFT1, RBM42, TMEM190, HINFP,
ARGLU1, ZBTB18, SUMO2, PIGH, ADAT2, EIF2B4, PET100, PDE10A, PAOX, H2BC18, CDK5RAP2, MPST, SYCP3, LRRC3, TBCC, DNAJB7, LRIG2, FOSB, EHMT2, NPR3, ZNFX1, BACH1, WDR33, ISY1, MGC27345,
RNF113B, ARHGEF5, SUPT5H, LOC100506282, PPP4R1, RNF214, CD2BP2, SLTM, RRP1, TTF1, KDM6A, MGC16142, RPAP1, CNPY1, ZNF3, PSMB4, BMS1P20, ATRN, GAST, SNW1, PAN3, BTG1, GMEB2, NBR1, PA2G4,
DPY19L1, CCNJ, ZNF541, XRRA1, LOX, FHIP1B, HADH, CEP162, FAM20A, MON2, ARRB1, PCSK9, CENATAC, ZNF34, CCT8, ARHGEF2, C6orf89, DMAP1, TRIM41, EIF3E, GABPB1-IT1, CLUHP3, MUTYH, SPOP, NUDT4,
SLX1A, EPC2, ODAD4, IKZF4, EDRF1, KIAA0586, BRD8, WBP11P1, LOC100288367, POLR1E, GTF3C5, SPTY2D1, CD24, BMS1P1, PCDHB15, COPA, PPIEL, SRBD1, SEC31A, MCM3AP, WDR70, EFNB2, TSPAN14, BSDC1, RRN3P1,
ERCC5, AKAP8L, ARMH4, SNCAIP, SMAD1, HNRNPF, EIF2AK4, GADD45B, SPATA9, ADAM21, BMERB1, LHX2, RPLP0P2, CHTF8, KDM2B, GPN3, NOB1, ZNF614, BANF1, HBP1, BSN, SUV39H1, KHDRBS1, JPX, AHCTF1,
THUMPD1, CZIB, RAF1, SEH1L, SBNO1, BIN3, NCOR2, RPL6, BTAF1, BRK1, DEDD2, SEPTIN11, ILF3, ZSCAN29, CHRD, C1GALT1C1, FADD, COL24A1, PAN2, NOX5, ZNF488, MTNAP1, SFT2D3, ROBO1, NCOA6,
PMVK, SLC13A3, CYP1B1, ROCK2, EIF3L, TRNAU1AP, CADM4
